# slanting of the palpebral fissure

Organism: Homo sapiens
Source: Harmonizome dataset HPO Gene-Disease Associations
Set type: phenotype
Association: gene-phenotype associations by mapping disease genes to disease phenotypes
Measurement: association by data aggregation

Genes (276):
A2ML1 ABAT ABCD3 ACSL4 ACTB ACTG1 ADAMTS2 ADAMTSL2 ADNP AHDC1 AKT1 ALX4 AMMECR1 ANK1 ANKRD11 AP1S1 AP3B1 AP4E1 ARID1B ARL6 ARVCF ASCL1 ASPH ASXL1 ATP6V0A2
ATP7A ATR ATRIP ATRX B3GAT3 B3GLCT BBIP1 BBS1 BBS10 BBS12 BBS2 BBS4 BBS5 BBS7 BBS9 BDNF BMP2 BRAF BRCA2 BRIP1 BUB1 BUB1B BUB3 C12orf57 C2CD3
CCDC22 CD96 CEP152 CEP290 CEP57 CHD7 CHRNA1 CHRNA7 CHRND CHRNG CHST14 COL11A1 COL11A2 COLEC11 COMT CPAP CREBBP CTNND2 DHCR24 DHCR7 DHODH DLG3 DPM1 DSE DYNC1H1
EBP EDN3 EFEMP2 EFNB1 EFTUD2 EHMT1 EIF2AK3 ERCC4 ESCO2 EZH2 FAM111A FAM20C FANCA FANCB FANCC FANCD2 FANCE FANCF FANCG FANCI FANCL FANCM FBN1 FBXL4 FGD1
FGF10 FGF3 FGFR1 FGFR2 FGFR3 FIG4 FLII FLNA FOXG1 GATA1 GDNF GJA1 GLI3 GP1BB GPC3 GPC4 GSC HBA1 HBA2 HBB HDAC4 HIRA HRAS HSD17B4 IFT27
IGBP1 IL1RAPL1 JAG1 KANSL1 KAT6B KCNE5 KDM5C KIF11 KIF7 KIFBP KMT2A KPTN KRAS LETM1 LIG4 LRP2 LRP4 LZTFL1 MAN1B1 MAP2K1 MAP2K2 MCPH1 MED12 MEF2C MEGF8
MGAT2 MKKS MKS1 MPST MVK MYCN MYH3 NAA10 NBN NDN NECTIN1 NELFA NF1 NFIX NOTCH2 NPHP1 NRAS NSD1 NSD2 NSDHL OCRL OFD1 PAFAH1B1 PALB2 PAX3
PCNT PEX1 PEX10 PEX11B PEX12 PEX13 PEX14 PEX16 PEX19 PEX2 PEX26 PEX3 PEX5 PEX6 PEX7 PGAP3 PHOX2B PIGA PIGL PIGV PIK3CA POLR1C POLR1D PQBP1 PRRX1
PTCH1 PTEN PTPN11 PYCR1 RAB3GAP2 RAD51C RAF1 RAI1 RAPSN RBBP8 RECQL4 RET RIN2 RIT1 RNF135 RNU4ATAC ROR2 RPS19 RPS6KA3 SATB2 SC5D SDCCAG8 SEMA3E SEMA5A SEPTIN9
SETD5 SF3B4 SH3PXD2B SKI SKIC3 SLC16A2 SLC2A10 SLC39A13 SLCO5A1 SLX4 SMARCA2 SMOC1 SNAP29 SNRPN SOS1 SPRED1 STAC3 SULF1 SZT2 TBX1 TBX6 TCF4 TCOF1 TFAP2A TFAP2B
TGFB2 THOC6 TMCO1 TMEM237 TNNI2 TNNT3 TPM2 TRIM32 TTC8 TWIST2 UBE2A UBE3B UFD1 UMPS UQCC2 VIPAS39 VPS13B VPS33B WASHC5 WDPCP WNT5A YWHAE ZBTB20 ZC4H2 ZEB2
ZIC2

Link: http://compbio.charite.de/hpoweb/showterm?id=HP:0200006
